Organism: Homo sapiens
Source: Harmonizome dataset DepMap CRISPR Gene Dependency
Set type: cell line
Association: gene-cell line associations by sensitivity of cell line to gene knockdown
Measurement: relative cell proliferation

Genes (548):
FASTKD2, DPP9, PSIP1, AHSA1, HLX, ULK3, PTPN7, ZNF521, ZFP64, IRF8, SS18, ARID3A, BMI1, MICU1, RHOT2, LYL1, IER5, SPAST, SATB1, LMO2, WSB1, RARA, PHC3, AFDN, PPOX,
TACO1, MEF2D, DAZAP2, GFI1, RPS6KA1, PREPL, PM20D1, SPI1, H3C2, BCL2, TBC1D5, MEF2C, NCKAP1L, DENND4A, CEBPA, COQ10B, BRD9, MAP2K2, RGS18, KLHDC3, SMARCD2, API5, FOXK2, SLC25A36, HDAC8,
RAP2B, AKAP8, MORF4L1, MAPK6, SIK3, ZNF644, TXN2, MLLT10, MLLT1, MED13L, PUS1, OR2T27, AHR, OR2C3, OR2T35, UCK2, IVNS1ABP, MTX2, CBX8, FBXO7, MAP2K1, ALAD, DYRK1A, FASTKD4, PLAGL2,
SLC5A3, KAT6A, PAN2, EXOC6, AGPS, FRAT1, MRPL52, SUPT7L, JADE1, PRKAA1, ROCK2, B3GNT2, PDXK, OR14A16, MTO1, NSD3, PCGF1, GARIN4, PPIP5K2, ZMYM4, RUNX2, CFAP410, NXPH4, NSUN3, HELZ,
H2BC14, EEF1E1, ALAS1, HP1BP3, HMBS, GTPBP10, CDK5RAP1, DPH5, ZBED6, CITED2, PAPOLA, CHD1, PEDS1, LIG3, MTERF4, COX14, DNAJA2, OR2T5, MRPL1, CHAMP1, MED16, RER1, ECSIT, NGRN, OR2M7,
DCLRE1A, DNAJC5G, CALR, ADK, GTF2H5, MALSU1, ACSL4, CMTR2, MCAT, RUNX1, CLDN1, EZH2, CDK13, MAML1, DAZAP1, PEPD, MTRFR, UROS, RPL22L1, TNK2, ING5, OR2AT4, MRM3, LIN28B, TOP2B,
CCNT1, TERT, BIN2, ANGEL2, PEX7, SUPT20H, EIF4A2, MAFG, MRRF, MTCH2, ARHGAP45, B4GALT5, SPRING1, EPN1, CDHR5, UBE2J2, GLS, HCCS, DACH1, MTERF3, IRF2BP2, L3MBTL3, PDSS2, MYL6B, IREB2,
TMEM161B, PET100, GTPBP8, FXR1, FANCA, LIPT1, CMTM6, GNG4, DOT1L, PQBP1, SURF1, KDM1A, PSG9, CCDC47, CLUH, CPNE7, CCL3L3, ZNF124, EIF4G3, CIB4, STK11, RBM26, MDM4, OR2T29, OR51I1,
FAR1, MAPKAPK5, GNPAT, ACAD9, HMGXB3, C1QTNF9B, SCO1, MAPK1, SAMHD1, RPUSD3, LRP8, COX19, YIPF5, ATP2C1, MBNL1, SLC25A51, SLC6A6, MRPS33, USP17L10, USP17L13, MYB, MTA2, BRIP1, LIG4, PHF23,
BORCS7, SPIN1, FUS, LEO1, ATMIN, PSG6, MTG1, CAPN9, ACD, MRPL42, BRPF1, PIAS1, ATAD3A, CPOX, NDUFA3, TPK1, MTFMT, KAT7, SIRT7, CLPB, SAFB, COA4, KIF2A, SAP30, CABIN1,
SP3, HMG20B, CEBPD, MAGEA6, OGA, SPTLC2, MUC20, EIF4E2, FDX1, ETV5, SCO2, NDUFAF7, UQCC2, RANBP3, COX18, MED25, GRSF1, EEF1A2, CS, PAGR1, DAXX, RPS27L, RMDN1, WDR20, MED23,
NARF, BCL11A, KAT2A, FAAP100, C6orf136, FANCD2, GSTA1, FCGR2B, KMT2A, COQ3, MYL12A, NDUFS7, DVL3, DCDC2, KRTAP5-10, SLC52A2, H3C4, SMARCD1, UQCC1, FASTKD5, KMT2B, NDUFB2, NDUFS3, SPAG7, OR2L5,
TSC2, CTDSPL2, CCND3, COX16, CBFB, ATXN7L3, ZNF800, FOXRED1, CBX4, SLC20A1, MRPL44, STRADA, RBM34, YBEY, DPY19L4, CHCHD3, PRR12, GALE, UQCC3, DPH6, PAXIP1, TADA2B, ZNF706, EED, BOD1L1,
IWS1, OR2B11, PIDD1, ZEB2, WDR59, LDB1, RDH5, NEK1, MRPL30, GOLGA8M, KCNQ5, MED15, NCR1, SP1, H3C10, PRDM15, BAHD1, CIP2A, PDSS1, NDUFA9, MTF2, MRPL40, NDUFA10, AMBRA1, ATXN7,
KDM2B, H3C3, PLPPR3, SLC71A1, PPM1D, DDX28, LRRN2, PRIMA1, SMS, GCSH, TSPAN31, CELF2, FANCI, CAB39, LIG1, PET117, MRPS18C, RNASEH1, DMAC2, PDE6G, SP2, NDUFA1, FOSL2, BORCS8, UBE2G2,
ATP1B3, LKAAEAR1, ARMC6, NDUFC1, NTN1, CNOT4, GADD45GIP1, ZMYND8, HNRNPA0, GSTM1, OXCT2, RTN4IP1, CDK10, PIM3, COX15, BAZ1B, MXRA5, CFAP97, CARS2, UBE2Q1, NOA1, RFWD3, RUBCN, JADE2, OR4P4,
SLC38A2, TRUB2, KRTAP5-1, ZNF672, MRPL51, CTBP1, TOMM70, EMC8, MAP3K6, DCPS, GNB2, SETD1B, BORCS5, AURKAIP1, TARM1, MRPL13, FOXK1, USP1, TSC1, PTP4A1, SYNCRIP, CDIN1, TTC14, TADA1, MPC2,
FLT3LG, TYMP, NXPE2, TAF4, PIH1D1, NDUFB11, NOL4L, PHF14, COX10, TP53I3, ATPAF2, BLM, GSTA5, GIPC3, PDS5A, MRPL54, MRPS30, GNG10, ACBD3, REXO2, MRM2, PITX1, MGAT1, CXXC1, AQP12B,
DHX29, OR5AK2, CCNT2, OR2T8, CCNC, GATAD2A, LOC391003, HNRNPA2B1, VPS8, TUBA3E, COA3, USB1, RASSF5, CMC1, GATB, DLD, POTEH, ECHS1, HEXD, CTC1, GET4, ERCC1, MEN1, STAG2, ZBTB42,
YTHDF2, GLMN, MIPEP, TUFM, CDS2, TFAP4, CSNK2A1, ST6GALNAC6, OR4C12, TIMMDC1, STIP1, NDUFV1, ZNF165, OR5L2, DEFB131A, FIS1, COQ5, SDHA, OR8B12, CYB5B, CCL7, DMAC1, NIPBL, IFIT1B, MEAF6,
IRS2, MRPL48, GIGYF2, E2F3, TMEM81, YME1L1, CREBBP, HLA-A, POLG2, MRPL19, CEP55, MEDAG, IST1, SLC7A5, EXOC4, CEP43, ZNHIT1, INAVA, OR4C11, NDUFA5, WDR4, ZNF692, TEFM, TRABD, H2AC7,
OR52N1, NDUFA13, PI4KB, TSFM, PLEKHH3, MRPL11, KRTAP10-9, ATP13A1, CMPK2, IFITM2, MRPL46, SPAG17, NDUFA7, DPH2, SATB2, HADHB, KMT5B, ORC2, FAM76A, COX4I1, SERTAD2, MRPL47, ATP5PF

Set: OCIAML2
Acute Myeloid Leukemia cell line (Cancer Dependency Map)
Link: https://depmap.org/portal/cell_line/ACH-000113
